Disease: ataxia-oculomotor apraxia 4
Species: Rattus norvegicus
Database: Rat Genome Database disease ontology annotations
Description: An autosomal recessive cerebellar ataxia that is characterized by onset of dystonia and ataxia in the first decade and that has material basis in homozygous or compound heterozygous mutation in the PNKP gene on chromosome 19q13.
Identifier: DOID:0081383
Synonyms: AOA4; ataxia-oculomotor apraxia type 4; ataxia with oculomotor apraxia type 4
Parent terms: is a autosomal recessive cerebellar ataxia; is a apraxia; is a ataxia telangiectasia; is a Hereditary Eye Diseases
Evidence codes: ISO sequence orthology

Genes annotated directly (1):
- Pnkp (polynucleotide kinase 3'-phosphatase): ISO from OMIM; ISO from ClinVar PMID:17576681
